Organism: Bos taurus
Source: Gene Ontology annotations
Aspect: molecular function
Evidence codes: IBA biological aspect of ancestor; IEA electronic annotation; ISS sequence or structural similarity

Genes annotated directly (7):
- COIL (coilin): enables, IBA
- GEMIN5 (gem nuclear organelle associated protein 5): enables, IEA
- ISG20 (interferon stimulated exonuclease gene 20): enables, IEA
- SNRNP70 (small nuclear ribonucleoprotein U1 subunit 70): enables, IEA; ISS; IBA
- SNRPA (small nuclear ribonucleoprotein polypeptide A): enables, ISS; IBA; IEA
- SNRPB2 (small nuclear ribonucleoprotein polypeptide B2): enables, IBA
- SNRPC (small nuclear ribonucleoprotein polypeptide C): enables, IEA

GO term: U1 snRNA binding
Binding to a U1 small nuclear RNA (U1 snRNA).
Identifier: GO:0030619
Parent terms: is a snRNA binding
